Gene set: HS578T (part 2 of 2)
Species: Homo sapiens
Database: Harmonizome dataset Heiser et al., PNAS, 2011 Cell Line Gene Expression Profiles
Set type: cell line
Association: gene-cell line associations by differential expression of gene across cell lines
Measurement: gene expression by microarray

High expression, continued:
NEIL2, ECT2, CASP5, SERTAD1, NSMAF, INS, GATA6, ZNF479, TUBB6, KLC1, CRYGC, GIMAP1, OSGIN2, MT4, COMMD1, KPNA6, KIF1B, PUS7, HSCB, CRIPT, CNOT10, ZDHHC8, RHOQ, MFN2, RETREG2,
PBK, PCSK7, TAS2R9, SAMD4A, TUBA1C, PHLDA1, STAM2, ARHGAP29, KIFC1, LETM2, C1QBP, RNASEH2A, USP22, NAT14, NUF2, FZD1, ZSCAN20, IFNA17, GSTM2, POLR2F, TATDN1, ST7, CEP78, AARSD1, AARS2,
FIP1L1, ACSL4, PRPF31, ZNF324, FRRS1, MBD3, DCAF1, MRPS16, HOXA3, TMUB2, SMAD4, OR8B3, MRGPRG, CCT5, BBS9, LYRM4, HECTD3, ATP8B2, CIBAR1, CD44, PLSCR3, IGLV5-45, TAC4, FCF1, TCP11L1,
TCEA1, PAF1, TMEM70, AKT1S1, ZNF234, PABPC4, HAO2, PHLDA2, SMR3A, AHDC1, POGLUT3, THAP5, RPL7, RTP1, EHD3, PRKCG, OR7C2, MRM2, RAPGEF2, SNRPD2, OR5D16, RHOG, ULBP2, LMNB1, SLC25A38,
FAM27E5, MRC1, ZNF691, CCDC66, TMEM50A, OR6C74, SPRR2E, TIMM8A, SMYD5, NUB1, P2RY11, SIPA1L2, TXNL4B, MANEAL, OR4K15, DOT1L, RPL24, GSK3B, RTL8B, MSRA, ZNF706, ASF1B, TARS1, JAG1, RHOT2,
MSN, IFNA16, PPWD1, PPP2R5B, SLC24A3, ZNF300, RPL8

Low expression (1807):
EBP, CREG1, NMRAL1, ENOSF1, H1-5, STRBP, PEBP1, VPS29, ABLIM1, SEMA4B, CRH, ZFYVE27, SLC25A33, HSPB2, USP53, GMIP, ARF1, RAB4A, ANGEL1, AP1G2, SOD1, ABCB9, FBXL22, TDRKH, DLG5,
MSRB2, PIM2, TYSND1, TIMM17B, TMEM187, PLA2G4B, RBL2, KRT73, PHF8, CELSR1, RFX1, FBXO16, INSR, SERPINC1, NDUFB8, HIPK4, SQOR, CDS1, RHBDF2, BOLA1, AVPI1, JTB, GOT1, B4GALNT4, F11R,
OR2B11, STAR, EHMT1, TIPE2, TPD52, GNG8, FAH, DSG2, FZD3, TESMIN, ATP6V1G1, TSPAN13, TLE5, TCF7L2, HDHD3, HIP1R, P2RY2, CHPT1, KBTBD3, PPP2R5A, NAXE, IMPA2, SEPHS2, SACK1H, SHTN1,
ZNF165, DENND10P1, OCIAD2, TSPAN33, TOB1, PTPRF, KBTBD7, DUSP16, UNC93B1, GAA, ARL6IP1, RBM23, CCL22, KRT78, NDUFB11, IL17F, NADSYN1, ARL8A, PNRC1, PCBD1, PDHA1, SPINT2, CCDC120, ACSS2, TNK1,
JAML, EPB41, HOXC13, CD9, ITM2B, H2AJ, STXBP2, BAZ2A, LTA4H, AQP5, HOOK2, ZNF605, AKNA, SMAD1, FAIM2, OAS3, MAP3K9, HDAC6, PHKA2, NCK2, HTR2C, IGFALS, PLCD1, EFNA4, SPTBN2,
GOLPH3L, PARD6B, ETFA, FCSK, GHITM, ADAM8, RNPEP, FGD6, PLAAT1, SOX8, SEMG2, NANOS1, NDUFA8, ADGRG6, OAZ3, SSH3, PRRG4, TACR1, ITPK1, HEXD, SMARCD2, TFAP2C, GZMB, RABGAP1, GALK2,
SLC37A1, ATE1, TRIM14, PTPN3, FEM1B, GFM2, ARIH1, HUWE1, CDC42EP4, F8, GGN, CNOT12, RAB3D, ASB13, FKBP3, ATP7B, TMTC4, RASL11B, LRIT3, H1-9P, OTUD5, CYFIP1, EHHADH, ARAF, SNX10,
ANKRD16, UBQLN2, EFNA1, ZMYM2, SPINT1, TMEM86A, INSL6, CLEC6A, ACBD4, SPIN3, PATJ, MAGEH1, OR6C2, HAGH, BEX2, TGIF2, ARHGAP8, RAB11FIP1, RDH13, MOCOS, MTM1, ATP23, PIR, PEX11A, MARK2,
CACNG5, ZNF140, RPS6KA1, PIGS, BCL2L11, ARHGAP27, ARVCF, ASS1, MBD6, MAGEE2, CIAO2A, BBS2, SCRT2, OTX1, TXNIP, RREB1, SAMD10, GUK1, TRIM69, DEFB127, ZNF664, KLHL31, NUP210, HAND2, TMEM134,
DGAT2L6, GCH1, ARRDC1, FZD10, CASK, ALDH18A1, FBXO44, USH1G, HOMEZ, KCNK9, CIB1, CASKIN1, PBX4, KRTAP10-12, FCER1G, OR4C16, ZNF554, SLC29A2, TREML2, LAG3, IGSF3, ST6GALNAC3, PFKFB2, DSCR8, SLC16A13,
GPKOW, ZNF770, HSF2BP, P2RX4, NFE2, COMTD1, PKP2, RNASEL, SH2D3A, TOM1L1, CASKIN2, PFKL, NOL3, PEX11G, ZNF597, KBTBD11, OSBPL2, CLTRN, SH3YL1, PNKD, FHIT, SCGB2A2, SPATA12, NDUFA12, OGDHL,
WBP2, BLVRA, LHX2, TSGA10, RTN4R, TACC2, APOO, SPG21, UBE3B, INHA, BCL2A1, CCR4, LSR, FTCD, MORC4, DLK1, SYT3, POU2F1, ZNF695, GRHL2, CX3CR1, MGST2, CELSR2, PLA2G4D, MCUB,
CDC42SE1, PPA2, GPR137B, SORL1, STAP2, CD5, CORO2A, ZNF41, TARS3, TSPAN15, PIK3C2B, KCNK5, NDUFS3, PHKB, OR10A6, RAB11A, CD37, RNF10, COG2, FBXL21P, STYK1, ZC3HAV1L, LYPD3, FBP2, TMEM135,
MTIF3, MLXIP, CD46, FDXR, EXPH5, MNX1, UQCRC2, PHKA1, GIT1, DOK4, SLC32A1, TC2N, KCNJ9, SLC2A4RG, ZAR1, LRP3, KRT7, ABHD3, DYRK1B, ARID4A, DLX4, DBNDD1, ELF1, CDKN1B, PLLP,
SLC5A11, RPP38, PHF2, TRPC6, SIX4, NUDT8, STX17, SPR, KRAS, PRPH, KCNA10, PPP1R3D, SCARB1, COQ4, PSTPIP1, WHRN, PRDX2, ERO1B, TMEM117, HSD17B10, LLGL2, FMNL1, OVOL1, BDH1, EHD4,
ZNF185, RNF125, CDX2, TACSTD2, IFNB1, LGR6, CCDC88C, HSD11B2, DSC2, GDPD1, KRT72, DDX3Y, AP3B2, CRYBB3, BAHD1, CYP2R1, LBX2, SREBF1, PAQR6, SLC25A45, GPR143, INSM2, JPH3, CXCL16, MPZL3,
LARGE2, HMGB3, ZNF540, ATP5F1C, CLSTN3, FUCA1, FAM20A, CDCP1, EREG, ACP6, ZFP3, PTPN6, YY1, MYO7A, PRSS27, ASB7, DAZAP2, DOC2A, SLC7A10, FASN, MAP7, MID2, NINJ1, IRX2, TRAPPC5,
ZXDB, SYNGR2, EPYC, TEKT1, NR0B2, RXRA, ARHGEF3, TMBIM4, HERC6, ZNF669, ORAI3, AZU1, PHLDA3, ANGPT2, DUOX1, OSBP, NNAT, CASP14, SORBS1, ISG20, PPL, IRS2, MATK, COG6, BMX,
CRTC3, SERF2, CPXM1, GPR27, SLC22A20P, TMEM144, GSC, PLAAT5, RASL10A, CCDC102A, TSPAN18, PEX6, RHOU, DIPK1B, IRX1, CYP2B6, ZNF169, SLC67A2, DMC1, PARD6G, EFNA3, PPM1A, RGS18, CHD7, TAF4,
ATP5F1B, TMC6, ZNF678, SLC29A3, P2RY1, HHATL, MBOAT1, RAB3IP, CHMP4C, TSHR, SOX4, EGLN3, HABP2, ZNF395, HMG20B, HADH, FKBP4, CORO7, TRIM59, HOMER2, RAB40B, JUP, ARID4B, EPS8L2, GRP,
XKR8, RPS24, VAMP8, DENND10, NDRG2, ACSL3, BTNL3, SRP14, TSPAN14, RNF44, ELL3, HEBP1, CTSH, ATP11A, SYTL4, EMX1, MLYCD, SINHCAF, CYBB, CST8, USP3, FAM117A, OTOS, PPP1CA, GRTP1,
OR51T1, B4GALNT2, COQ9, LRATD2, FAAH2, MYO1D, COPZ1, KISS1R, PACS1, PRKCZ, DHRS1, OR5A2, KRT3, DYNC2I2, NAPSA, TMEM116, ITPKB, PXMP2, SEC61A2, RUNX3, PNPLA5, AGPAT2, RDM1, MYOC, CLECL1,
SCAMP4, DIP2B, LNX2, CD24, IGHA2, PTGDS, IRF5, FLAD1, DEFB1, BRD3, ASTN2, UCP2, VPS39, AMN1, KRT80, TCEA2, TST, TMTC2, CACNG3, HEPACAM, EPHA1, PPARGC1B, UPK3A, SORD, ZNF141,
ARHGEF5, CACNG1, GADD45G, MIF4GD, IFIH1, IDH1, WAPL, ZNF425, MYO18A, HMHB1, ITPR2, SLC2A8, RAB20, SCNN1A, FRAT1, OR7D4, USP51, CDK2AP1, CNIH4, CASC2, ZMYND8, SP5, CLEC7A, SEPTIN6, VAV3,
FBXO22, BBS1, RRAGD, ADIPOR1, HEATR4, FBXO6, ZNF480, KLHDC1, ULK1, TAFA5, SYCP3, RCOR1, PIGA, TSR2, MBNL3, IL22RA2, ACADL, KRABD5, FRK, HELB, EFCAB3, SERPINF2, MRPS14, GPR12, CHRNA3,
CDC42BPG, SPG11, PPP1R13B, FLT4, LRBA, SCN4A, CNTFR, HTATIP2, CRY2, ABTB2, ACSM3, IGSF9, TRIM11, KIAA0040, FLRT1, WNT9A, ZC3H12A, CA7, SLC25A4, ARX, PLEKHA6, SPSB3, CSNK1D, BBC3, E2F5,
PPM1J, RAB17, MKNK2, LONP1, SETDB1, ADRA2C, DCLRE1A, PSMA4, WNT4, MSI1, AIFM1, GRIP1, PYDC1, GRIN2C, BPNT1, MST1R, IRF6, CBR4, CASP6, OSBPL5, DNASE1L2, USP9X, FOXP3, TAFA4, ZNF687,
ELAVL3, IGSF8, DUSP23, STARD10, TTR, MR1, INSRR, ALDH5A1, B3GAT1, RNF213, MOAP1, IRX5, IL22, HOOK1, MYORG, KLHL24, NXPH1, PAK5, BCL3, FSCN3, WFDC10B, MOSPD3, ERBB3, UBC, PTK6,
USP6NL, ECHS1, KIF21A, CLPX, MORN3, THAP9, LRRN2, PSD4, KRTAP10-1, MARVELD3, NUDT14, PRKD2, OVOL2, CITED4, WWC3, MMP25, CCNJL, VGLL4, RAB11FIP4, RCN2, FAAH, TRUB1, GPR179, OR6Q1, ARF3,
PRKCH, RAB9A, KRT76, MGAT4A, GDF7, GPI, ABCD4, KLK11, DPM3, ADRB1, OSBP2, DLG3, PRPF40B, AQR, JAG2, ALX4, TMEM9, RBBP6, PACSIN1, GRK2, MAPK13, VPREB3, GLUL, KIF5C, PDC,
PTPA, AIM2, RHOD, RIMS3, RBKS, TSC22D3, CCL5, CHRM5, PRR14, MBL2, OR2B6, SHROOM3, B3GALNT2, CDH3, CRP, BLVRB, ICOSLG, CITED1, TMEM102, PAK4, JPH1, ZBED3, VIPR1, HDAC11, SH2D3C,
ITGB2, NIPSNAP3A, ART5, PROM2, GCA, DDX23, CECR2, TSPAN1, RDH16, CAPN1, MMP15, ZNF33B, IDH2, CALML5, AP1M2, CDH9, EPB41L5, RPS6KB2, SIRT5, MAML1, SSTR2, CORO1B, ICA1, BICRA, CXCR4,
RNF144B, NR5A1, SLC41A2, EPHB3, CKMT2, IRF2, ADPRHL1, SLC16A14, BFSP1, BMPR1A, S100A14, ZNF44, OR9A4, WDR31, MLNR, MRPL46, CEL, PIAS1, UTY, SEPTIN1, MRPS35, SALL2, HES1, NIPSNAP3B, IARS2,
PLXNB1, TM7SF2, ALDH3B1, KREMEN1, PLEKHA7, PIK3IP1, EFHC2, GRB7, FOXK2, PSME1, SLC27A3, OR9G4, AGPAT3, ZBTB41, FGA, RPS6KL1, ARHGEF16, NFATC1, DHTKD1, NR1H3, BTC, SLC4A11, REM2, CX3CL1, RHPN1,
SOX13, PRF1, GORASP2, MGMT, MPP7, OR4K1, TBX6, HPS1, RGS11, SYNGR4, PCDH1, PODNL1, ALPK1, SS18L1, SNAP23, FAM131A, VAMP5, LAD1, DARS2, MYO5B, ADCK1, ITGB4, PHACTR3, TTC13, CRISP1,
KRT8, NOS1AP, SAC3D1, PPP4R3A, STX6, DCXR, TRAF4, PITPNM1, TLR8, NEK5, SPATA17, CDC42EP5, SH3GLB2, UNC119, OR52N5, PKDREJ, PRSS8, ZNF710, EVPL, CKMT1B, TCP11L2, SOX18, TSFM, DPP10, ARHGEF15,
TXLNB, EPN3, GPR35, CLDN4, OPLAH, CEACAM1, CDKN3, UNG, FBXO34, ATP6AP2, COX7A1, PLCG2, USP40, BICDL1, CDK2AP2, SYT17, MAST4, ANK3, PRDM10, AFDN, POLR3A, SMARCA5, KCNK4, IDI1, H2BC14,
MTFMT, FBXO2, CAMKK1, SLC10A4, CHGA, ANGPTL6, SULT1A1, ZNF575, MREG, CGN, OR1E2, PLEKHH3, PRSS22, ZNF32, BHMT, TMEM88, CD8A, COX15, SEC16A, ZHX2, ELOVL7, DHRS13, HR, NHSL3, TRIM67,
SH3BGR, PDE9A, PICK1, CCNG2, DGKQ, VPS37B, ERN2, NDUFS2, CBFA2T3, BPHL, CD38, RAB25, MAGEB10, DCST2, DMGDH, TMT1A, ZBTB7B, VEZT, ADH7, MEOX2, ST14, P2RY4, GOLGA5, TPD52L1, TMPRSS13,
ADORA1, TRAPPC6A, LY6G5C, ACTRT2, PEX19, CFAP263, MUC17, LINGO4, CCL23, FKBP2, NRBF2, SYNE2, FOXO1, B4GALT3, PCLO, CHDH, PIP5KL1, RNF113B, SUMF1, PRUNE1, ZNF600, MTCH2, CCNI, WWC1, WWOX,
ARL5B, LIPH, MMP28, PPP2R2D, UCKL1, FGFR4, COX5B, PDX1, ST20, WNK1, ADGRG1, PTP4A3, ZYG11A, SCAMP5, RASEF, NHERF1, TUBA4A, ECHDC2, CCNB2, TUBB1, GUCA1B, ELF3, MAL2, ZNRF4, UNKL,
PPP1R1A, CCDC121, POLG, KREMEN2, AACS, GP2, GPR139, ACBD3, HBQ1, NRG4, GSTO2, PDK3, RHBDL3, FOXR1, PSMA3, HIBADH, SERPINA7, DHX58, SLC28A1, NMU, MPZL1, OPTC, SP6, KLHDC9, APLP2,
CLPS, ZNF350, KLRG2, ANKRD13D, MED14, MAF, CER1, GLRX5, FOXI2, DHRS12, CHD5, CCL8, OSTF1, AQP6, ZFYVE19, FLVCR1, PLVAP, ANKRD22, DNMT3A, ZNF514, TRPM1, PPTC7, HOXB4, ENDOG, PARD6A,
CRYGA, GATA3, FUNDC1, MANSC1, GRHL3, RAPGEF5, HDAC4, ERBB2, ZNF563, PSPN, CRYL1, MRPL16, AHCYL1, SHOC2, ZNRF1, ABI1, ZNF248, NDUFA7, FMR1, DCHS2, ZDHHC9, IFT70A, TJP3, OR10G4, SEZ6L2,
CBFA2T2, PTK2B, CPT1B, ZNF408, B4GALNT3, DENND11, ZSCAN29, THRB, SYTL1, ADAM15, KRT5, PRAP1, ZNF571, ZNF782, DENND1C, TRAFD1, GPR37L1, NDUFAB1, ACP4, ROGDI, ALDH6A1, NDUFS8, CNOT2, CCKBR, PODXL2,
PPP4C, PLEK2, SLC17A5, CRB3, PTER, PSEN2, GALNT6, PSD, HSD17B8, UBE2R2, BHMT2, SMPD2, STX16, NR1I2, PRR15, TOP2B, FERD3L, PCSK6, GJB6, MPHOSPH6, ANXA4, FOXI1, VPS11, ABHD1, MYBPC1,
TRIB3, PRDX4, BCKDHB, RNF113A, SLC27A2, MMP17, FECH, RBM4B, STAC2, BTK, ZDHHC15, SPTBN5, NPAS1, PLEKHB1, ZIC3, SLC35A2, USF1, TNFSF8, ACSS1, KLF8, OR52E6, LGALS2, OTP, CCDC6, TLE6,
ZBTB33, PRRG2, LRRC56, ZNF25, ADAR, ZNF774, SLC2A13, HEBP2, MASP2, DLL4, WFDC3, DBI, TEKT5, SLC25A23, PDCD4, PSMB4, TM2D3, RP2, JUNB, TMEM94, GALR3, GARIN3, SLC44A3, SLC44A2, ZNF10,
ZNF513, C1QL1, IRF7, TMEM164, CLDN5, RASGEF1B, BORCS5, NRTN, MYD88, CAPN6, WNK3, OR4D6, CCL28, SHANK2, CASZ1, COX5A, TSKU, HSD17B7P2, SHF, CAPS, JPT1, KCND2, MRPL58, APC2, SLC25A39,
FAM110C, SDSL, BAIAP3, FLNB, ASTL, RGS3, LIPI, SLC43A2, NTN1, OR2A7, DNAJC1, AK7, HLA-DOB, NDP, LRRC61, RALGDS, ANKRD6, SERPINA1, SRP9, RNASE2, CNKSR1, DYNLRB2, TMPRSS3, CYP1B1, COMMD3,
CD3D, FAM53A, CLYBL, OMA1, ELMO3, MAPK3, PRCC, CD86, TLE2, ANKRD2, RSPH3, CXADR, SMC1A, SIX2, ZNF418, RPP25, SYCP2, SMYD1, STK33, ACE, TPCN2, TESC, CYP4F8, PNOC, GLDN,
PEG3, TFDP3, CMTM8, KRTAP6-2, ADAMTSL3, HS1BP3, GGPS1, STBD1, ZNF750, SHD, UTS2R, B3GNT3, PLXNB3, LCOR, H2BC15, SULT2B1, GLS2, DHX32, ACACB, LRP5, TMCC3, UCHL1, LDLR, GSN, CCDC89,
GCNT3, SLC6A2, ENPP5, RALGPS1, MINDY1, LRRC45, KRT86, AP3S2, ASPHD1, SMPDL3B, FAM120AOS, ERN1, LEP, TSC22D1, WNK4, MAPK9, ITPKC, PLXNC1, SLC16A5, NPEPPS, DLX3, TMEM125, ZNF84, NFAM1, MARK1,
STIM1, GIMAP8, PARP16, OPN5, IFT54, FUT6, PLA2G3, ABCA3, SNCAIP, TP73, ZNHIT2, CDC42BPB, TFR2, FOXP4, PMP2, OR4C15, GNPTAB, PLEKHG6, ENTPD2, YBX2, ATP4A, TUFT1, GSPT1, NFKBIA, TLR1,
RRH, TAS2R50, GYG2, MYH14, PIGR, BMP10, PPFIBP2, ATP6V1B1, ETNK2, OR7A5, HAPLN2, DAAM1, SULF2, KLHDC2, RHOT1, CLCN5, KNDC1, HPCA, SLC16A6, WBP2NL, CATSPERT, PANX2, COBL, FGFBP3, CFD,
SHANK1, POU3F4, MOV10, TRPV3, ARG2, GALT, PTPMT1, GJB2, EPB41L4A, NELL1, ZNF12, LHFPL3, ASB9, SH3BP2, MCM9, CYP7B1, FBXO21, PPM1H, SACK1F, PDXDC1, PGRMC1, SLC34A2, HERC5, KCTD13, HS3ST2,
DHRS7, SLC39A4, LDB3, SH2D2A, SCARF1, LAMA3, TESK2, GALNT14, WNK2, GEMIN8, DUS1L, RHO, FANK1, SP1, TMEM26, SLC23A1, ATP6V1E2, TM7SF3, ITGA2B, AGTRAP, HCP5, HDX, MED28, EBPL, TAMALIN,
RHOV, CCL20, ADAM33, CAPN9, RNF149, FGFR2, IQCE, UNC45A, PTPRD, EGFL6, AGBL2, COX7B2, GHRH, PPIG, FANCF, MTHFR, NR4A2, TMEM79, DERL3, UBE2O, CMTM5, RORC, TMEM141, UNC13D, EDN2,
POLR3E, FBXO27, KLHL3, KRT12, ABCA12, SPATA2L, BCL9L, TFPI2, CYP46A1, LMX1B, ZNF641, CARD14, PAK6, TRIM31, IGFBP2, ERCC5, TMEM40, HOXB7, DOK7, OAS1, GDI2, ZDHHC24, ETFDH, INSL3, VPS37D,
OR1C1, VASH2, RASGEF1A, FA2H, PEX11B, RASSF2, RAPGEFL1, GAL3ST3, FGD3, KRTAP3-2, CLIC3, RPUSD3, OR4D2, SUPV3L1, KCNH3, LRRC1, FN3K, SLC19A3, NUCKS1, NDUFAF1, GATM, FFAR2, MAGIX, TTC9, COG3,
RARG, TSEN54, ZBTB32, USP7, IFT70B, MANBA, R3HDM2, NGFR, MAPK10, FUT5, SLC44A5, CCN5, OR1L8, ZP2, MSI2, RECQL5, ATP13A4, CWF19L1, MAP6D1, ABCA1, EPS8L1, NUP133, KIF1A, ATP2C2, ALDH3A2,
LENG9, NACA2, ST6GAL1, PDZK1IP1, PECR, LRRC55, CPAMD8, EBF4, ZNF28, DUOXA2, HYAL4, FOXO4, STEAP4, CD5L, LRRC3, BMP7, CHST11, ANKRD39, LENEP, ACADSB, ICAM1, ACO2, RASAL1, PSTK, CACNA1D,
CGNL1, MCEE, CTSS, SLC49A4, RAB14, RAB18, ZFPM1, NPDC1, MMP26, SIGLEC7, MPHOSPH8, OR8B4, ARSG, RCOR2, KRT39, OR1D2, OLAH, RCOR3, SRP68, PADI3, PPIL6, FAM8A1, TEDDM1, IL17RE, TARS2,
FUT4, CRABP2, MTHFS, IKZF3, ZFP36L1, YIPF6, RAG1, GDPD5, MAN2B1, SLC22A5, IL15RA, ACSBG2, CBLC, SEC14L4, PHF21A, SACK1A, SRGAP3, DTX4, SNN, SMYD2, UROS, TREH, ST6GALNAC2, C1QTNF6, POLE2,
MPV17L, JAKMIP1, ENSA, NEBL, PRODH, EFHD1, DUSP9, DNAJB13, SEPTIN3, ZPBP, PRTN3, TRIM9, NOD2, HMGCLL1, CHD1L, MMAA, TCEA3, NPNT, PIWIL4, ITGB6, TCN1, HOXD3, SCAND1, HMGN1, SULT1A2,
SCGB1D4, CRLF1, CLUL1, TAS2R60, PCK2, DBP, RNF128, KCNJ13, ALOX5AP, FCMR, OR1L3, HAND1, ZFYVE21, TBC1D16, TMEM38A, ZNF467, SLC60A1, KLF15, ACE2, FKBP6, NKX2-1, APH1A, BTG4, INTS10, SLC37A4,
CNTD1, IL1R2, DDIT4, CHN2, HTR3B, ANKS4B, SUMO4, NUDT11, SUSD3, MCF2L, PLD5, PDZD2, DMKN, ZNF211, ZDHHC11, BAIAP2, TMEM53, ANXA9, FUT2, SERTAD3, ALDH3B2, TMEM45B, ZNF81, GDPD4, H1-6,
USP43, CACNA2D2, RASGRF1, RHOF, AFAP1L2, NDRG4, PRKRA, OR2D3, FGFR3, SLC6A16, BLNK, PRSS16, PDGFB, IL17RB, FBXO15, SLITRK4, GNAL, CCNA1, MX1, SEMA3E, MACROH2A2, GPR87, RLBP1, NCOR2, PAX6,
PIGZ, ZMYM5, POU2F3, BTG2, WAS, APOF, PROM1, AKT1, HS3ST4, TINAGL1, AUTS2, BACH2, PPFIA2, VTCN1, CUTC, CTBP2, KRT6B, HUNK, NR2F6, F11, OLFM1, ZBTB7C, PKIB, FLVCR2, BATF,
CLCN1, SLC9A2, CPLX2, SYT12, YPEL2, MTA3, ABCG1, GDF1, ATP2A3, PARD3, KRTCAP3, CCNT1, S100A8, RASD2, SLC16A10, KIF12, SCAMP2, IL18, FUT3, KRT23, SCNN1G, LAPTM5, CYP4X1, BMF, TBX4,
DAPK1, KMO, ZNF652, SLC11A2, NSUN7, ENTPD3, SERPINB5, DRC7, PGR, LINGO1, ALDOC, FMO5, SACK1E, ADGRB1, DEGS2, TMPRSS2, CACNG4, HHEX, CDH16, OR51S1, CYBA, BCL2L10, CNTN1, TGFB3, IL20RA,
SLC47A1, ALG2, SPDEF, BNIPL, HLF, MPND, CLDN3, ZNF740, SUSD1, CEACAM5, KBTBD6, RARRES1, PADI2, GDF15, RPS6KA6, GAL, FREM2, AZGP1, RGS14, POF1B, SLC40A1, CEACAM6, ALDH2, MAOA, VGLL1,
ABAT, KRT81, SIDT1, NFASC, TNS4, FBP1, ELAPOR1
